Organism: Saccharomyces cerevisiae S288C
Source: Gene Ontology annotations
Aspect: molecular function
Evidence codes: IDA direct assay

Genes annotated directly (3):
- MCM3 (MCM DNA helicase complex subunit MCM3): enables, IDA PMID:26912723
- MCM7 (DNA replication licensing factor MCM7): enables, IDA PMID:26912723
- ORC2 (origin recognition complex subunit 2): enables, IDA (part of DNA replication initiation) PMID:40588661

GO term: MCM complex binding
Binding to an MCM complex.
Identifier: GO:1904931
Synonyms: mini-chromosome maintenance complex binding
Parent terms: is a protein-containing complex binding
